# decreased nerve conduction velocity

Organism: Mus musculus
Source: Mouse Genome Informatics, Mammalian Phenotype annotations of single-gene genotypes

decrease in the rate at which an electrical impulse travels through a nerve

Genes whose perturbation gives this phenotype (38):
- Mpz (myelin protein zero): Mpz<tm3.1Wra>/Mpz<tm3.1Wra> PMID:22689911; Mpz<tm3.1Wra>/Mpz<+> PMID:22689911
- Pmp22 (peripheral myelin protein 22): Pmp22<tm1Ueli>/Pmp22<tm1Ueli> PMID:7581450
- Phyh (phytanoyl-CoA hydroxylase): Phyh<tm1Safe>/Phyh<tm1Safe> PMID:19004801
- Gars1 (glycyl-tRNA synthetase 1): Gars1<C201R>/Gars1<+> PMID:19470612; Gars1<Nmf249>/Gars1<+> PMID:22144914; Gars1<em1Rwb>/Gars1<em2Rwb> PMID:31557132
- Lama2 (laminin, alpha 2): Lama2<dy>/Lama2<dy> PMID:630405
- Ebf2 (early B cell factor 2): Ebf2<tm1Ggc>/Ebf2<tm1Ggc> PMID:12466206
- Septin8 (septin 8): Septin8<tm1d(EUCOMM)Wtsi>/Septin8<tm1d(EUCOMM)Wtsi> PMID:27504968
- Dhtkd1 (dehydrogenase E1 and transketolase domain containing 1): Dhtkd1<tm1Zgwg>/Dhtkd1<tm1Zgwg> PMID:29661920
- Plec (plectin): Plec/Parp10<tm1.1Gwi>/Plec/Parp10<tm1.1Gwi> PMID:19625254
- Lpin1 (lipin 1): Lpin1<fld>/Lpin1<fld> PMID:18559480; Lpin1<20884>/Lpin1<20884> PMID:19793967
- Ndrg1 (N-myc downstream regulated gene 1): Ndrg1<tm1Myta>/Ndrg1<tm1Myta> PMID:21303696; Ndrg1<str>/Ndrg1<str> PMID:21303696; Ndrg1<em1Lxli>/Ndrg1<em1Lxli> PMID:35708320
- Fig4 (FIG4 phosphoinositide 5-phosphatase): Fig4<plt1>/Fig4<plt1> PMID:21655088
- Scn8a (sodium channel, voltage-gated, type VIII, alpha): Scn8a<9J>/Scn8a<9J> PMID:26807988; Scn8a<m10J>/Scn8a<+> PMID:28355569
- Ccr10 (C-C motif chemokine receptor 10): Ccr10/Cntnap1<tm1Bhat>/Ccr10/Cntnap1<tm1Bhat> PMID:11395000
- Gdap1 (ganglioside-induced differentiation-associated-protein 1): Gdap1<tm1.2Geno>/Gdap1<tm1.2Geno> PMID:25860513; Gdap1<tm1.1Ics>/Gdap1<tm1.1Ics> PMID:24480485
- Canx (calnexin): Canx<Gt(KST286)Byg>/Canx<Gt(KST286)Byg> PMID:20400506
- Nfasc (neurofascin): Nfasc<tm1.1Brp>/Nfasc<tm1.1Brp> PMID:16337912
- Pmp2 (peripheral myelin protein 2): Pmp2<tm1.1(KOMP)Vlcg>/Pmp2<tm1.1(KOMP)Vlcg> PMID:24849898
- Cacnb4 (calcium channel, voltage-dependent, beta 4 subunit): Cacnb4<lh>/Cacnb4<lh> PMID:7261997
- Parp10 (poly (ADP-ribose) polymerase family, member 10): Plec/Parp10<tm1.1Gwi>/Plec/Parp10<tm1.1Gwi> PMID:19625254
- Sh3tc2 (SH3 domain and tetratricopeptide repeats 2): Sh3tc2<tm1.1Rchr>/Sh3tc2<tm1.1Rchr> PMID:19805030; Sh3tc2<m1J>/Sh3tc2<m1J> PMID:28355569
- Prx (periaxin): Prx<tm2.1Brp>/Prx<tm2.1Brp> PMID:23022068; Prx<tm1Brp>/Prx<tm1Brp> PMID:23022068
- Cntnap1 (contactin associated protein-like 1): Ccr10/Cntnap1<tm1Bhat>/Ccr10/Cntnap1<tm1Bhat> PMID:11395000; Cntnap1<tm1Bhat>/Cntnap1<tm1Bhat> PMID:16551741; Cntnap1<shm>/Cntnap1<shm> PMID:19816196; 3 more
- Gnpat (glyceronephosphate O-acyltransferase): Gnpat<tm1Just>/Gnpat<tm1Just> PMID:19270340
- Erbin (Erbb2 interacting protein): Erbin<tm1Line>/Erbin<tm1Line> PMID:19458253; Erbin<Gt(BGA258)Byg>/Erbin<Gt(BGA258)Byg> PMID:19458253
- Morc2a (microrchidia 2A): Morc2a<em1Snupy>/Morc2a<+> PMID:34695197
- Nrcam (neuronal cell adhesion molecule): Nrcam<20884>/Nrcam<20884> PMID:19793967; Nrcam<m1J>/Nrcam<m1J> PMID:28355569
- Cd86 (CD86 antigen): Cd86<tm1Shr>/Cd86<tm1Shr> PMID:19050296
- Ermn (ermin, ERM-like protein): Ermn<tm1Bcgen>/Ermn<tm1Bcgen> PMID:32530539
- Lrsam1 (leucine rich repeat and sterile alpha motif containing 1): Lrsam1<Gt(RRK461)Byg>/Lrsam1<Gt(RRK461)Byg> PMID:23519028
- Lep (leptin): Lep<ob>/Lep<ob> PMID:17130477
- Fgd4 (FYVE, RhoGEF and PH domain containing 4): Fgd4<tm1.1Ics>/Fgd4<tm1.1Ics> PMID:23171661
- Gmppa (GDP-mannose pyrophosphorylase A): Gmppa<tm1d(EUCOMM)Wtsi>/Gmppa<tm1d(EUCOMM)Wtsi> PMID:33755596
- Tnr (tenascin R): Tnr<tm1Msch>/Tnr<tm1Msch> PMID:10341229
- Egr2 (early growth response 2): Egr2<tm2Jmi>/Egr2<tm2Jmi> PMID:19244508
- Mbp (myelin basic protein): Mbp<shi>/Mbp<shi> PMID:24849898
- Ighmbp2 (immunoglobulin mu DNA binding protein 2): Ighmbp2<em5Cx>/Ighmbp2<em5Cx> PMID:36413117; Ighmbp2<em5Cx>/Ighmbp2<+> PMID:36413117
- Cfap276 (cilia and flagella associated protein 276): Cfap276<em2.1Fuxi>/Cfap276<+> PMID:32592472; Cfap276<em2.1Fuxi>/Cfap276<em2.1Fuxi> PMID:32592472

Identifier: MP:0008814
Synonyms: reduced nerve conduction velocity; slowed nerve conduction
Parent terms: is a abnormal nerve conduction
